Gene set: Congenital clinodactyly
Species: Homo sapiens
Database: Enrichr library DisGeNET
Set type: genes associated with a disease
Resource: https://www.disgenet.org

Genes (88):
- BCOR (BCL6 corepressor)
- STAMBP (STAM binding protein)
- TCTN3 (tectonic family member 3)
- PUF60 (poly(U) binding splicing factor 60)
- MKRN3 (makorin ring finger protein 3)
- IGF1R (insulin like growth factor 1 receptor)
- ABCC8 (ATP binding cassette subfamily C member 8)
- SNX14 (sorting nexin 14)
- GJA1 (gap junction protein alpha 1)
- TCF4 (transcription factor 4)
- FGFR3 (fibroblast growth factor receptor 3)
- WNT7A (Wnt family member 7A)
- SMC1A (structural maintenance of chromosomes 1A)
- DCHS1 (dachsous cadherin-related 1)
- SNHG14 (small nucleolar RNA host gene 14)
- MAP2K1 (mitogen-activated protein kinase kinase 1)
- CCDC22 (CCC complex scaffolding subunit CCDC22)
- SIN3A (SIN3 transcription regulator family member A)
- CEP57 (centrosomal protein 57)
- PWRN1 (Prader-Willi region non-protein coding RNA 1)
- GCK (glucokinase)
- IFT122 (intraflagellar transport 122)
- SMAD4 (SMAD family member 4)
- MED12 (mediator complex subunit 12)
- CHSY1 (chondroitin sulfate synthase 1)
- IGF1 (insulin like growth factor 1)
- KIFBP (kinesin family binding protein)
- PWAR1 (Prader Willi/Angelman region RNA 1)
- SPART (spartin)
- SSR4 (signal sequence receptor subunit 4)
- G6PC3 (glucose-6-phosphatase catalytic subunit 3)
- WNT5A (Wnt family member 5A)
- SOX5 (SRY-box transcription factor 5)
- SLC29A3 (solute carrier family 29 member 3)
- CDH1 (cadherin 1)
- NPAP1 (nuclear pore associated protein 1)
- PAX3 (paired box 3)
- NDN (necdin, MAGE family member)
- BRAF (B-Raf proto-oncogene, serine/threonine kinase)
- CDK13 (cyclin dependent kinase 13)
- CSNK2A1 (casein kinase 2 alpha 1)
- NSMF (NMDA receptor synaptonuclear signaling and neuronal migration factor)
- NAA10 (N-alpha-acetyltransferase 10, NatA catalytic subunit)
- MCTP2 (multiple C2 and transmembrane domain containing 2)
- DVL1 (dishevelled segment polarity protein 1)
- FGFR2 (fibroblast growth factor receptor 2)
- POC1A (POC1 centriolar protein A)
- PHGDH (phosphoglycerate dehydrogenase)
- COLEC10 (collectin subfamily member 10)
- SNRPN (small nuclear ribonucleoprotein polypeptide N)
- ANKRD11 (ankyrin repeat domain 11)
- MAGEL2 (MAGE family member L2)
- DVL3 (dishevelled segment polarity protein 3)
- KIF7 (kinesin family member 7)
- CD96 (CD96 molecule)
- MKS1 (MKS transition zone complex subunit 1)
- PIGY (phosphatidylinositol glycan anchor biosynthesis class Y)
- TRIO (trio Rho guanine nucleotide exchange factor)
- INS (insulin)
- LMNA (lamin A/C)
- MED13L (mediator complex subunit 13L)
- SOX11 (SRY-box transcription factor 11)
- ROR2 (ROR family WNT receptor 2)
- KCNJ11 (potassium inwardly rectifying channel subfamily J member 11)
- FAT4 (FAT atypical cadherin 4)
- SF3B4 (splicing factor 3b subunit 4)
- OFD1 (OFD1 centriole and centriolar satellite protein)
- PIEZO2 (piezo type mechanosensitive ion channel component 2)
- NOG (noggin)
- SNORD116-1 (small nucleolar RNA, C/D box 116-1)
- FGD1 (FYVE, RhoGEF and PH domain containing 1)
- POR (cytochrome p450 oxidoreductase)
- CPLANE1 (ciliogenesis and planar polarity effector complex subunit 1)
- HERC2 (HECT and RLD domain containing E3 ubiquitin protein ligase 2)
- ALX3 (ALX homeobox 3)
- TRPV4 (transient receptor potential cation channel subfamily V member 4)
- PTPN11 (protein tyrosine phosphatase non-receptor type 11)
- ITCH (itchy E3 ubiquitin protein ligase)
- MKRN3-AS1 (MKRN3 antisense RNA 1)
- RBM10 (RNA binding motif protein 10)
- RPS6KA3 (ribosomal protein S6 kinase A3)
- ATRX (ATRX chromatin remodeler)
- PIK3R1 (phosphoinositide-3-kinase regulatory subunit 1)
- CLCF1 (cardiotrophin like cytokine factor 1)
- SNORD115-1 (small nucleolar RNA, C/D box 115-1)
- ESCO2 (establishment of sister chromatid cohesion N-acetyltransferase 2)
- EZH2 (enhancer of zeste 2 polycomb repressive complex 2 subunit)
- PDX1 (pancreatic and duodenal homeobox 1)
